GOBP_NEGATIVE_REGULATION_OF_SYNAPTIC_TRANSMISSION_GABAERGIC
Mus musculus, MSigDB 2026.2.Mm, GO biological process

negative regulation of synaptic transmission, GABAergic

Exact source: GO:0032229

Members (12):
Npy5r, Grik1, Slc6a1, Mdga1, Cnr2, Htr1b, Stxbp1, Bdnf, Gabrb3, Cntnap2, Adora1, Drd4
